congestive heart failure
Mus musculus, Rat Genome Database disease ontology annotations

A heart disease that is characterized by any structural or functional cardiac disorder that impairs the ability of the heart to fill with or pump a sufficient amount of blood throughout the body.

Identifier: DOID:6000
Synonyms: Cardiac Failure; CHF; congestive cardiac failure; congestive heart disease; Heart Decompensation; Heart Failure
Parent terms: is a heart disease
Child terms with annotated genes: cardiac arrest (63); Cor pulmonale (36); Cardiac Edema (3); Paroxysmal Dyspnea (1); Ventricular Dysfunction (73); Cardio-Renal Syndrome (3); systolic heart failure (5); diastolic heart failure (35)
Evidence codes: EXP inferred from experiment; IAGP association of genotype and phenotype; IDA direct assay; IEP expression pattern; IMP mutant phenotype; ISO sequence orthology

Genes annotated directly (417):
- Ddr1: ISO PMID:16497176
- Gcg: ISO from CTD PMID:7608802
- Mir26b: ISO from CTD PMID:36071497
- Ccr2: ISO PMID:12719858
- Mir664: ISO from CTD PMID:36071497
- Prkaca: ISO PMID:10830164
- Nos1ap: ISO PMID:21831995
- Mir99b: ISO from CTD PMID:36071497
- Chrna4: ISO PMID:16497176
- Gnb1: disease progression, ISO PMID:33779075
- Pla2g7: ISO PMID:16952920
- Rrad: ISO PMID:18056528
- Cacna1c: ISO from ClinVar PMID:25741868
- Mir20a: ISO from CTD PMID:36071497
- Fth1: ISO PMID:18992754
- Mir30b: ISO from CTD PMID:36071497
- Myh6: ISO from ClinVar PMID:23861362; ISO PMID:9410916 | treatment, ISO PMID:18088389
- Mir145a: ISO from CTD PMID:36071497 | disease progression, ISO PMID:28051023 | treatment, ISO PMID:32554856
- Nr3c1: treatment, ISO PMID:21737535
- Ccl2 (C-C motif chemokine ligand 2): ISO PMID:12950323; ISO from CTD PMID:29959987
- Erbb4: ISO PMID:10421602
- Th: IMP PMID:7715703; ISO PMID:21287352
- Pomc: ISO from CTD PMID:3026683
- Mmp8: disease progression, ISO PMID:10773235
- Prkar2b: ISO from CTD PMID:26670611
- Stat3: ISO from CTD PMID:36071497
- Adam17: treatment, ISO PMID:22628376
- Nme2: ISO PMID:11121795
- Mypn: ISO from ClinVar PMID:22286171
- Parp1: treatment, ISO PMID:19443425
- Pdyn (prodynorphin): ISO PMID:26365878
- Tomm70a: ISO PMID:24395194; ISO PMID:25022898
- Tnnt2: ISO from CTD PMID:12322705
- Ogdhl: ISO from CTD PMID:36071497
- Fasn: ISO from CTD PMID:26670611
- Mapk10: ISO from CTD PMID:36071497
- Foxo1: ISO PMID:16952980
- Pdpk1: ISO from CTD PMID:19429709
- Erbb2: ISO PMID:10421602
- Apoe: ISO PMID:9787187
- Hotair: severity, ISO PMID:27317124
- Timp4: ISO PMID:10773234
- Mmp1a: ISO PMID:12892382; ISO PMID:21866669
- Mir15b: ISO from CTD PMID:36071497
- Htr2b: ISO PMID:17936780; ISO from CTD PMID:19023134
- Ramp2 (receptor (calcitonin) activity modifying protein 2): ISO PMID:12623952
- Csf3: ISO from CTD PMID:15585077
- Cxcl15: ISO from CTD PMID:29959987
- Fosl1: ISO PMID:15623567
- Lrrc10: ISO from CTD PMID:36071497
- Tnfrsf11b: ISO PMID:15883214
- Plcd1: ISO PMID:11181012
- Ucp3: ISO PMID:20809120
- Pamr1 (peptidase domain containing associated with muscle regeneration 1): ISO from CTD PMID:28751527
- Cyp1a2: treatment, ISO PMID:34958945
- Nfe2l2 (nuclear factor, erythroid derived 2, like 2): ISO from CTD PMID:28373008; ISO PMID:29373037
- Pnpla2: ISO from CTD PMID:35218467
- Gsk3b: ISO from CTD PMID:17901358
- Mir18b: ISO from CTD PMID:36071497
- Lonp1: ISO from ClinVar PMID:25741868
- Inhba: ISO PMID:22884154 | severity, ISO PMID:14993131
- Npr1 (natriuretic peptide receptor 1): IEP PMID:17264312; IMP PMID:9405681; ISO from CTD PMID:20881240
- Mmp9: ISO PMID:11342481; ISO PMID:16952784; ISO PMID:17913382; 1 more
- Hrh2: susceptibility, IMP PMID:24655024
- Alox12: ISO PMID:15623566
- Cidea: ISO from CTD PMID:26670611
- Cyp4f16: ISO PMID:16497176
- Pros1 (protein S (alpha)): ISO from ClinVar PMID:10077735
- Mir484: ISO from CTD PMID:36071497
- Mmp3: ISO PMID:20606426
- Tbx20: ISO from CTD PMID:29394407
- Atp2a1: ISO from CTD PMID:19776660
- Apln: ISO PMID:16263185; ISO PMID:17055480; ISO PMID:17119870
- Ephx2: ISO from CTD PMID:18443590
- Fkbp1b: ISO PMID:17637193
- Apoc1: ISO from CTD PMID:26670611
- Pth: ISO from CTD PMID:17162251; ISO PMID:21939825
- Yy1: ISO PMID:12754214
- Scn5a: ISO PMID:19584134; ISO from ClinVar PMID:25741868
- Aoc3: severity, ISO PMID:11052858
- Apoa1: ISO PMID:17517342
- Sod2: IAGP from MouseDO; ISO from CTD PMID:16105639
- Nisch: ISO PMID:12021582
- Gatm: ISO from CTD PMID:16820567; ISO PMID:16820567
- Sirt3: ISO PMID:22155497
- Tlr2: ISO from CTD PMID:29959987
- Myoc: ISO from CTD PMID:36071497
- Lep: IMP PMID:18006469
- Ins2: ISO from CTD PMID:15628829
- Mir28a (microRNA 28a): ISO PMID:29373037
- Rsad2: ISO from CTD PMID:36071497
- Timp2: ISO PMID:10773234
- Nos2: ISO PMID:11790707; ISO from CTD PMID:19168511
- Irx1: treatment, ISO PMID:31640472
- Mtor: ISO PMID:20861467
- Myh7: treatment, ISO PMID:18088389
- Mstn: ISO from CTD PMID:16968467; ISO PMID:16968467
- Cybb: ISO from CTD PMID:20304815
- Trpm4: ISO from CTD PMID:33594499
- Mir125a: ISO from CTD PMID:36071497
- Ppp1r1a (protein phosphatase 1, regulatory inhibitor subunit 1A): ISO from CTD PMID:20071777
- Timp1: ISO PMID:10773234
- Tubb5: EXP from CTD PMID:16155095
- Serpinc1: ISO from ClinVar PMID:17849067
- Serpine1 (serine (or cysteine) peptidase inhibitor, clade E, member 1): ISO from CTD PMID:22352330
- Crp: ISO from CTD PMID:16360360
- Cs: ISO PMID:23099843; ISO from CTD PMID:8922916 | severity, ISO PMID:7484170 | treatment, ISO PMID:28492791
- Mir191: ISO from CTD PMID:36071497
- Adrb2: ISO PMID:19587314; ISO PMID:20185685
- Snca (synuclein, alpha): ISO from CTD PMID:36071497
- Sox4: ISO from CTD PMID:29394407
- Gpx4: ISO from CTD PMID:20304815
- Rmst: ISO from CTD PMID:36071497
- Agt: ISO from CTD PMID:12025466 | onset, ISO PMID:17145981 | severity, ISO PMID:24465706 | treatment, ISO PMID:21963897
- Hottip (Hoxa distal transcript antisense RNA): ISO from CTD PMID:36071497
- Itgb1: ISO from CTD PMID:11884376
- Slc22a5: treatment, ISO PMID:22796714
- Dnmt1: ISO PMID:23573917
- Nrip1: ISO from CTD PMID:22503866
- Sirt1: ISO from CTD PMID:24535859
- Corin: ISO PMID:15155264; ISO PMID:15191894
- Ezh2: disease progression, ISO PMID:33779075
- Mybpc3: ISO from ClinVar PMID:11499719
- Cd40lg: ISO PMID:15716285
- Esrra: ISO PMID:21825219
- Nppa: ISO from CTD PMID:11136700; ISO PMID:11421854; ISO PMID:2143809 | severity, ISO PMID:23566312 | treatment, ISO PMID:23931972
- Il17a: ISO PMID:19527710; ISO PMID:19909738
- Scnn1b: ISO PMID:26297031
- Xdh: ISO from CTD PMID:19933411
- Mir361: ISO from CTD PMID:36071497
- Il6: ISO from CTD PMID:15135663; ISO PMID:18280594; ISO PMID:18999900; 1 more
- Ednrb: ISO from CTD PMID:28095452
- Pebp1 (phosphatidylethanolamine binding protein 1): ISO from CTD PMID:26670611
- Ptgs2: ISO from CTD PMID:20304815
- Gdf15: ISO from CTD PMID:20855664
- Foxc2: ISO PMID:16952980
- Bax: treatment, ISO PMID:18097624; ISO PMID:29746994
- Agtr2: ISO PMID:18768398; ISO PMID:21963897
- Ifit3: ISO from CTD PMID:36071497
- Cdh2: ISO from ClinVar PMID:25741868
- Ttr: ISO from ClinVar PMID:1355416
- Map2k1: ISO from CTD PMID:36071497
- Epo: treatment, ISO PMID:20139114
- Acads: ISO from CTD PMID:30827304
- Alb: ISO from CTD PMID:11771600 | disease progression, ISO PMID:22158777
- Rock2: ISO from CTD PMID:29394407
- Gch1: treatment, ISO PMID:30878404
- Slc2a4: severity, ISO PMID:18778861
- Atp1a3: ISO from CTD PMID:18418421
- Scd1: EXP from CTD PMID:26670611
- Nox1: ISO from CTD PMID:20304815
- Mirlet7i: ISO from CTD PMID:36071497
- Plat: ISO from CTD PMID:22352330
- Mir574: ISO from CTD PMID:36071497
- Ryr2: ISO PMID:16483256; ISO from ClinVar PMID:25741868
- Grk1: ISO PMID:12456492
- Ccna2: IMP PMID:16820573
- Pkd1: ISO from ClinVar PMID:17582161
- Dynll1: ISO PMID:23832698
- Dyrk1a: treatment, ISO PMID:26067684
- Lif: ISO PMID:20051627
- Mthfd2: ISO from CTD PMID:36071497
- Vcl (vinculin): ISO from ClinVar PMID:24033266
- Tnf: IAGP from MouseDO; ISO from CTD PMID:15135663; ISO PMID:28939262 | severity, ISO PMID:11100001 | treatment, ISO PMID:11668085; ISO PMID:15210453
- Ntrk2: ISO PMID:20353035
- Ager: severity, ISO PMID:20685687
- Prl: ISO from CTD PMID:18926768
- Mir409 (microRNA 409): ISO from CTD PMID:36071497
- Mmp13: ISO PMID:10773234 | disease progression, ISO PMID:10773235
- Cat: ISO PMID:10618301; ISO from CTD PMID:16105639
- Tnfrsf1b: ISO PMID:21135513
- Becn1: treatment, ISO PMID:18619688
- Arg2: ISO from CTD PMID:36071497
- Nos1: ISO PMID:15466641; ISO PMID:23832698
- Htr2a: ISO PMID:16002744
- Mir423 (microRNA 423): ISO PMID:20185794
- Mir17: ISO from CTD PMID:36071497
- Mir326: ISO from CTD PMID:36071497
- Avpr2: ISO from CTD PMID:12145768
- Dot1l: ISO from ClinVar PMID:37827158
- Mir106b: ISO from CTD PMID:36071497
- Sox2 (SRY (sex determining region Y)-box 2): ISO PMID:34321385
- Ucn2: ISO PMID:12076554; ISO from CTD PMID:16330704
- Hoxa11os: ISO PMID:27317124; ISO from CTD PMID:36071497
- Mir98: ISO from CTD PMID:36071497
- Hamp: ISO PMID:21080339
- Hif1a: ISO from CTD PMID:15732037; ISO PMID:17582388
- Atp2a2: ISO from CTD PMID:19776660; ISO PMID:21691940
- Alpk3: ISO from ClinVar PMID:28492532
- Mir193b: ISO from CTD PMID:36071497
- Crym: ISO from CTD PMID:36071497
- Grk2: IAGP PMID:11331748; ISO PMID:26248277; ISO from CTD PMID:26670611; 1 more | treatment, ISO PMID:29247373
- Fip1l1: ISO from CTD PMID:28347583
- Txnrd1: ISO from CTD PMID:36071497
- Sox2ot: ISO from CTD PMID:36071497 | severity, ISO PMID:27317124
- Rnls (renalase, FAD-dependent amine oxidase): ISO PMID:21297953
- Ppp2ca (protein phosphatase 2 (formerly 2A), catalytic subunit, alpha isoform): ISO PMID:14567976
- Map3k7: IMP PMID:10802712; IMP PMID:25278099 | treatment, IEP PMID:26706286
- Mir20b: ISO from CTD PMID:36071497
- Mir19a (microRNA 19a): ISO from CTD PMID:36071497
- Ep300: ISO PMID:12724418
- Casp1: IEP PMID:17303764
- Hmgcs2: ISO from CTD PMID:36071497
- Agtr1a: ISO from CTD PMID:17208988 | treatment, ISO PMID:21963897
- Nptxr: ISO PMID:16497176
- Mir140: ISO from CTD PMID:36071497
- Phf6: disease progression, ISO PMID:33779075
- Mir144: ISO from CTD PMID:36071497
- Pld2: ISO PMID:15601581
- Rbm20: ISO from ClinVar PMID:25741868
- Mir15a: ISO from CTD PMID:36071497
- Pln: treatment, ISO PMID:22947202; ISO PMID:22970977
- Mir210: ISO from CTD PMID:36071497 | severity, ISO PMID:33783502
- Kcne1: ISO PMID:16497176; ISO PMID:17384445
- Vegfa: ISO from CTD PMID:15732037
- Smc1a: disease progression, ISO PMID:33779075
- Casp3 (caspase 3): treatment, ISO PMID:29746994
- Ltbp2: ISO PMID:22587491; ISO PMID:32478206
- Slc8a1: ISO PMID:17536604
- Adra2c: ISO from CTD PMID:12374873; ISO PMID:12374873
- Eya4: ISO PMID:15735644
- Mir494: ISO from CTD PMID:36071497
- Srsf2: disease progression, ISO PMID:33779075
- Ampd1: susceptibility, ISO PMID:10086964; ISO PMID:15135700
- Akap9: ISO from ClinVar PMID:25741868
- Mmp2 (matrix metallopeptidase 2): ISO PMID:10773234; ISO PMID:20606426 | severity, ISO PMID:16169329
- Dmd: ISO PMID:41502415
- Kmt2d: ISO from ClinVar PMID:22126750
- Tnni3: ISO from ClinVar PMID:12707239
- Rbfox2: IEP PMID:25753418
- Oprk1 (opioid receptor, kappa 1): ISO PMID:26365878
- Apcs: ISO from CTD PMID:16129801
- Acan: ISO PMID:24595230
- Ttn: ISO from ClinVar PMID:23861362
- Nr3c2: ISO from CTD PMID:15722665
- Scnn1g: ISO PMID:26297031
- Mir532: ISO from CTD PMID:36071497
- Elovl6: ISO from CTD PMID:26670611
- Cxcl2: ISO from CTD PMID:22352330
- Mir27a: ISO PMID:29373037
- Endog: ISO PMID:17292393
- Rbp4: ISO from CTD PMID:26670611 | treatment, ISO PMID:22785609
- Fads2: treatment, ISO PMID:22796714; ISO PMID:24284026
- Prkag2: ISO from ClinVar PMID:24033266
- Mir96: ISO from CTD PMID:36071497
- Hmox1: ISO from CTD PMID:22352330 | treatment, ISO PMID:23592614
- Ifng: ISO from CTD PMID:20938210
- Scn8a: ISO PMID:19584134
- Mir342: ISO from CTD PMID:36071497
- Mir107: ISO from CTD PMID:36071497
- Rpph1: severity, ISO PMID:27317124
- Cx3cr1: ISO PMID:24036597
- Fos: ISO PMID:15623567
- Ptgis: treatment, ISO PMID:27802898
- Nos3: ISO from CTD PMID:19168511 | treatment, ISO PMID:29351461
- Srf: ISO PMID:11893590
- Bnip3: treatment, ISO PMID:23508759
- Lmna: ISO from ClinVar PMID:11897440
- Ppargc1a: IAGP from MouseDO; IEP PMID:23297372; ISO from CTD PMID:19808358 | onset, IDA PMID:23342071
- Fxyd1: ISO PMID:26668322
- Kat8: ISO from CTD PMID:27768893
- Gnaq: IAGP from MouseDO | disease progression, ISO PMID:17720980
- Pde9a: severity, ISO PMID:33787083 | treatment, ISO PMID:28649129
- Ace2: IAGP from MouseDO; ISO from CTD PMID:25973029; ISO PMID:32227090
- Il6ra: ISO PMID:17095650
- Pck1: ISO from CTD PMID:26670611
- Ednra: ISO from CTD PMID:28095452
- Mir34a: ISO PMID:29373037
- Chdh (choline dehydrogenase): ISO from CTD PMID:36071497
- Rac1: ISO PMID:12642504; ISO from CTD PMID:16155095
- Fas: ISO PMID:9367848 | treatment, ISO PMID:29746994
- Eng: ISO PMID:20156938 | treatment, ISO PMID:20156938
- Kcnh2: ISO from ClinVar PMID:25741868
- Mmp14: disease progression, ISO PMID:10773235
- Bambi: ISO from CTD PMID:29394407
- Hp (haptoglobin): treatment, ISO PMID:23494325
- Lgals3: ISO PMID:15520318
- Tnfrsf1a: ISO from CTD PMID:16360360
- Mir301 (microRNA 301): ISO from CTD PMID:36071497
- Selp: ISO PMID:19193626
- Adipoq (adiponectin, C1Q and collagen domain containing): ISO PMID:18192035; ISO from CTD PMID:19367012; ISO PMID:22032915
- Birc5 (baculoviral IAP repeat-containing 5): ISO PMID:16257070
- Cflar (CASP8 and FADD-like apoptosis regulator): ISO PMID:11033112
- Abcg2: ISO from CTD PMID:36071497
- Csf2: ISO from CTD PMID:11732872
- Akap6: IMP PMID:24812305
- Sod3: ISO from CTD PMID:20304815
- Mir23a: ISO from CTD PMID:36071497
- Igf1: ISO PMID:12835956
- Mir29c: ISO from CTD PMID:36071497
- Tmem71 (transmembrane protein 71): ISO from CTD PMID:36071497
- Opa1 (OPA1, mitochondrial dynamin like GTPase): ISO PMID:19493956
- Grp: ISO PMID:1396815 | exacerbates, ISO PMID:30145817
- Mir30e: ISO PMID:25950484
- Avp: ISO from CTD PMID:18179782
- Ghrl: ISO from CTD PMID:20572026
- Dio3: ISO PMID:18259611
- Nppb (natriuretic peptide type B): ISO from CTD PMID:11136700; ISO PMID:11421854; ISO PMID:17257273; 1 more | severity, ISO PMID:2143809
- Acaca (acetyl-Coenzyme A carboxylase alpha): ISO from CTD PMID:26670611
- Hspb1: ISO from CTD PMID:17481944
- Map3k5 (mitogen-activated protein kinase kinase kinase 5): IEP PMID:17562954
- Map2k7: ISO from CTD PMID:21284947
- Foxp1 (forkhead box P1): ISO PMID:16952980
- Prkcb: ISO PMID:12392998
- Arrb1: treatment, ISO PMID:21232674
- Pon1: ISO from CTD PMID:26670611
- Acaa1b: EXP from CTD PMID:26670611
- Pik3cg (phosphatidylinositol-4,5-bisphosphate 3-kinase catalytic subunit gamma): IMP PMID:15936620; ISO from CTD PMID:12963636
- Myod1: treatment, ISO PMID:20060348
- Il10: ISO PMID:28939262 | disease progression, ISO PMID:16461369 | treatment, ISO PMID:23778495
- Fads1: treatment, ISO PMID:22796714
- Lepr: IEP PMID:18006469; ISO PMID:32710530
- Ogt: ISO PMID:22128088
- Grk5: ISO PMID:26248277 | severity, ISO PMID:22685168
- Mdh2 (malate dehydrogenase 2, NAD (mitochondrial)): ISO PMID:16786185
- Hmgb1: ISO PMID:23708738 | treatment, ISO PMID:24204700
- Mir151: ISO from CTD PMID:36071497
- Chek2: ISO PMID:12702777
- Prkca: ISO PMID:17556659
- Mir18 (microRNA 18): ISO from CTD PMID:36071497
- Ngfr: ISO PMID:16497176
- Kdm2a: IEP PMID:25181347
- Cst3 (cystatin C): susceptibility, ISO PMID:19539088
- Ptgs1: ISO from CTD PMID:20304815
- Ace: ISO from CTD PMID:18586661; ISO PMID:19620082; ISO PMID:22123369 | treatment, ISO PMID:15894569
- Retn (resistin): ISO PMID:22240747; ISO from CTD PMID:26670611
- Uts2: ISO PMID:12791592 | severity, ISO PMID:16364499
- Fbln5: ISO from CTD PMID:12189163
- Fto: IEP PMID:33748197; ISO PMID:29997116 | treatment, IEP PMID:36120562; IMP PMID:34728610
- Agxt2 (alanine-glyoxylate aminotransferase 2): ISO PMID:27423328
- Ppp1cc: ISO PMID:26668322
- Zeb2os: ISO from CTD PMID:36071497
- Foxc1: ISO PMID:16952980
- Pdgfra: ISO from CTD PMID:28347583
- Ntm: treatment, ISO PMID:26312848
- Mir133a-2: ISO from CTD PMID:28751527
- Fasl: treatment, ISO PMID:29746994
- Adm (adrenomedullin): ISO PMID:12623952
- Ryr1: IDA PMID:29593014; ISO PMID:29593014
- Mir21a: ISO PMID:19043405; ISO from CTD PMID:36071497 | disease progression, IEP PMID:19043405 | treatment, IMP PMID:19043405
- Pkp2: ISO from ClinVar PMID:25741868
- Cyp11b2: ISO PMID:19571523
- Casq2: ISO PMID:21565973
- Myocd: IMP PMID:19850880
- Adrb3: ISO PMID:11273992; ISO from CTD PMID:15009959; ISO PMID:21549119
- Hand2: ISO from CTD PMID:29394407
- Alox15: IDA PMID:19546247; ISO PMID:16497176 | treatment, ISO PMID:34958945
- Il1b (interleukin 1 beta): ISO from CTD PMID:15135663
- Xaf1: ISO from CTD PMID:36071497
- Ppp1ca: IMP PMID:12024026
- Mirlet7g: ISO from CTD PMID:36071497
- Gp6: ISO PMID:27601054
- Grk3: severity, ISO PMID:22685168
- Mmp1b: ISO PMID:12892382; ISO PMID:21866669
- Ppm1k: ISO from CTD PMID:36071497
- P2rx4: ISO PMID:16497176
- Pparg: ISO from CTD PMID:26670611
- Creb1: treatment, ISO PMID:34373768
- Mir148a: ISO from CTD PMID:36071497
- Mir93: ISO from CTD PMID:36071497
- Ccn1: severity, ISO PMID:30045012
- H19: ISO from CTD PMID:36071497 | severity, ISO PMID:27317124
- Ren1: ISO from CTD PMID:1647690 | exacerbates, ISO PMID:17526990
- Mx1: ISO from CTD PMID:36071497
- Sphkap: ISO from CTD PMID:36071497
- Ucp1: ISO from CTD PMID:26670611
- Acly: ISO from CTD PMID:26670611
- Sri: ISO PMID:12754254; ISO PMID:20945956
- Nrg1: ISO from CTD PMID:19801490
- Olr1: ISO from CTD PMID:22352330
- Cbl: ISO PMID:24583314 | disease progression, ISO PMID:33779075
- Sra1: severity, ISO PMID:27317124
- Mir126a: ISO from CTD PMID:36071497
- Slc9a1: ISO PMID:18776042; ISO from CTD PMID:19027022
- Mas1: ISO PMID:21963897
- Npy: ISO PMID:17804485
- Slc6a4: ISO PMID:17307423
- Mir195a: ISO from CTD PMID:36071497
- Actn2: ISO from ClinVar PMID:25741868
- Postn: treatment, ISO PMID:15381649; ISO PMID:16414453
- Casp12: ISO PMID:18787714 | treatment, ISO PMID:27346262
- Prkar2a: ISO PMID:10830164
- Pcmt1 (protein-L-isoaspartate (D-aspartate) O-methyltransferase 1): IEP PMID:23647599
- Ccnt1: IMP PMID:15297879
- Hsf1: ISO PMID:24285117
- Vwf: ISO from CTD PMID:22352330
- Kcnk2: ISO PMID:25016242
- Pgf: ISO PMID:19327525
- Tbx19: ISO from ClinVar PMID:25741868
- Aldh1a7: EXP from CTD PMID:26670611
- Mme: ISO PMID:12383878
- Dstn: ISO from CTD PMID:29394407
- Ucn: ISO PMID:19808377
- Ncam1: ISO PMID:19853610
- Chrm4: ISO PMID:16497176
- Bcl2: treatment, ISO PMID:18097624; ISO PMID:29746994
- Edn1: ISO PMID:10199843; ISO from CTD PMID:11136700 | severity, ISO PMID:8149524 | treatment, ISO PMID:10973842
- Ankrd23: ISO PMID:15238456
- Ucp2: ISO PMID:20193183; ISO PMID:20809120
- Rbm10: ISO PMID:30257214
- Ptprf: ISO from CTD PMID:28751527
- Cfd: ISO from CTD PMID:26670611
- Ank2: ISO from ClinVar PMID:25741868
- Foxp4: ISO PMID:16952980
- Mir150: ISO from CTD PMID:36071497
- Chi3l1: ISO PMID:19961288
- Adrb1: ISO from CTD PMID:12374873; ISO PMID:14502278; ISO PMID:19587314
- Mir143: severity, ISO PMID:29728596
- Sod1: ISO from CTD PMID:20304815
- Zfpm2: exacerbates, IDA PMID:18658259
- Por: ISO from CTD PMID:36071497
- Cdk9: IEP PMID:15297879; ISO PMID:15297879
- Nox4: ISO from CTD PMID:20304815
- Ccn2: ISO from CTD PMID:17229371
- Rapgef3 (Rap guanine nucleotide exchange factor (GEF) 3): ISO PMID:18323524
- Trp53: EXP from CTD PMID:21284947
- Ece1: ISO PMID:11145756; ISO PMID:19596829; ISO PMID:9595392

Genes annotated directly: IAGP from MouseDO (5):
Csrp3, Mtpn, Cxcr4, Calr, Med1

Shown not to apply (1):
- Gnaq : no association, ISO PMID:17720980

Further genes annotated to more specific terms (131):
- Abcc8 (ATP-binding cassette, sub-family C member 8)
- Acacb (acetyl-Coenzyme A carboxylase beta)
- Acsl3 (acyl-CoA synthetase long-chain family member 3)
- Acvrl1 (activin A receptor, type II-like 1)
- Adcy5 (adenylate cyclase 5)
- Adora1 (adenosine A1 receptor)
- Adora2a (adenosine A2a receptor)
- Adra1d (adrenergic receptor, alpha 1d)
- Adra2b (adrenergic receptor, alpha 2b)
- Akip1 (A kinase interacting protein 1)
- Akt1 (Akt serine/threonine kinase 1)
- Aldh2 (aldehyde dehydrogenase 2, mitochondrial)
- Apob (apolipoprotein B)
- Aqp1 (aquaporin 1)
- Atg7 (autophagy related 7)
- Atm (ataxia telangiectasia mutated)
- Atp13a3 (ATPase type 13A3)
- Bmp10 (bone morphogenetic protein 10)
- Bmpr1a (bone morphogenetic protein receptor, type 1A)
- Bmpr1b (bone morphogenetic protein receptor, type 1B)
- Bmpr2 (bone morphogenetic protein receptor type 2)
- Cacna2d1 (calcium channel, voltage-dependent, alpha2/delta subunit 1)
- Cacnb2 (calcium channel, voltage-dependent, beta 2 subunit)
- Capns1 (calpain, small subunit 1)
- Cast (calpastatin)
- Cav1 (caveolin 1, caveolae protein)
- Ccl5 (C-C motif chemokine ligand 5)
- Cdc25b (cell division cycle 25B)
- Cftr (CF transmembrane conductance regulator)
- Ckb (creatine kinase, brain)
- Ckm (creatine kinase, muscle)
- Col4a1 (collagen, type IV, alpha 1)
- Col6a1 (collagen, type VI, alpha 1)
- Col8a1 (collagen, type VIII, alpha 1)
- Cps1 (carbamoyl-phosphate synthetase 1)
- Creg1 (cellular repressor of E1A-stimulated genes 1)
- Ctnnb1 (catenin beta 1)
- Cx3cl1 (C-X3-C motif chemokine ligand 1)
- Cxcl1 (C-X-C motif chemokine ligand 1)
- Cxcl12 (C-X-C motif chemokine ligand 12)
- Cyrib (CYFIP related Rac1 interactor B)
- Dkk3 (dickkopf WNT signaling pathway inhibitor 3)
- Dsc2 (desmocollin 2)
- Dsg2 (desmoglein 2)
- Dsp (desmoplakin)
- Elk3 (ETS transcription factor ELK3)
- Epn3 (epsin 3)
- F2 (coagulation factor II)
- Fbxo32 (F-box protein 32)
- Fgfr2 (fibroblast growth factor receptor 2)
- Fhl1 (four and a half LIM domains 1)
- Fibin (fin bud initiation factor homolog (zebrafish))
- Fndc5 (fibronectin type III domain containing 5)
- Foxf1 (forkhead box F1)
- Fxyd3 (FXYD domain-containing ion transport regulator 3)
- Gaa (glucosidase, alpha, acid)
- Gas5 (growth arrest specific 5)
- Gja1 (gap junction protein, alpha 1)
- Gpd1l (glycerol-3-phosphate dehydrogenase 1-like)
- Havcr1 (hepatitis A virus cellular receptor 1)
- Hcn4 (hyperpolarization-activated, cyclic nucleotide-gated K+ 4)
- Hdac1 (histone deacetylase 1)
- Hdac4 (histone deacetylase 4)
- Hdac5 (histone deacetylase 5)
- Hspa1a (heat shock protein family A (Hsp70) member 1A)
- Id1 (inhibitor of DNA binding 1, HLH protein)
- Idh2 (isocitrate dehydrogenase 2 (NADP+), mitochondrial)
- Ift122 (intraflagellar transport 122)
- Igf2r (insulin-like growth factor 2 receptor)
- Il18 (interleukin 18)
- Il27 (interleukin 27)
- Ins1 (insulin I)
- Itgb3 (integrin beta 3)
- Itln1 (intelectin 1 (galactofuranose binding))
- Itpr1 (inositol 1,4,5-trisphosphate receptor 1)
- Jup (junction plakoglobin)
- Kank2 (KN motif and ankyrin repeat domains 2)
- Kcnj2 (potassium inwardly-rectifying channel, subfamily J, member 2)
- Kcnk3 (potassium channel, subfamily K, member 3)
- Kcnn2 (potassium intermediate/small conductance calcium-activated channel, subfamily N, member 2)
- Klf9 (Kruppel-like transcription factor 9)
- Kng1 (kininogen 1)
- Kng2 (kininogen 2)
- Mettl14 (methyltransferase 14, N6-adenosine-methyltransferase subunit)
- Mff (mitochondrial fission factor)
- Mfn1 (mitofusin 1)
- Mfn2 (mitofusin 2)
- Mir125b-2 (microRNA 125b-2)
- Mir141 (microRNA 141)
- Mir761 (microRNA 761)
- Ms4a6c (membrane-spanning 4-domains, subfamily A, member 6C)
- Myl2 (myosin, light polypeptide 2, regulatory, cardiac, slow)
- Mylk (myosin, light polypeptide kinase)
- Myom2 (myomesin 2)
- Ndufb5 (NADH:ubiquinone oxidoreductase subunit B5)
- Nebl (nebulette)
- Nnmt (nicotinamide N-methyltransferase)
- Nupr1 (nuclear protein transcription regulator 1)
- Pik3ca (phosphatidylinositol-4,5-bisphosphate 3-kinase catalytic subunit alpha)
- Pik3ip1 (phosphoinositide-3-kinase interacting protein 1)
- Plpp3 (phospholipid phosphatase 3)
- Plxnd1 (plexin D1)
- Ppa2 (pyrophosphatase (inorganic) 2)
- Prkaa2 (protein kinase, AMP-activated, alpha 2 catalytic subunit)
- Ptp4a2 (protein tyrosine phosphatase 4a2)
- Ptpn3 (protein tyrosine phosphatase, non-receptor type 3)
- Rfc1 (replication factor C (activator 1) 1)
- Scn10a (sodium channel, voltage-gated, type X, alpha)
- Sfrp1 (secreted frizzled-related protein 1)
- Sipa1l1 (signal-induced proliferation-associated 1 like 1)
- Sirt6 (sirtuin 6)
- Slc25a4 (solute carrier family 25 (mitochondrial carrier, adenine nucleotide translocator), member 4)
- Slc9a3 (solute carrier family 9 (sodium/hydrogen exchanger), member 3)
- Slmap (sarcolemma associated protein)
- Smad9 (SMAD family member 9)
- Sox17 (SRY (sex determining region Y)-box 17)
- Sp4 (trans-acting transcription factor 4)
- Spop (speckle-type BTB/POZ protein)
- Tbck (TBC1 domain containing kinase)
- Tbx4 (T-box 4)
- Tlr4 (toll-like receptor 4)
- Tmem43 (transmembrane protein 43)
- Tnfrsf12a (tumor necrosis factor receptor superfamily, member 12a)
- Tnfsf4 (tumor necrosis factor (ligand) superfamily, member 4)
- Trdn (triadin)
- Trim63 (tripartite motif-containing 63)
- Ubiad1 (UbiA prenyltransferase domain containing 1)
- Vdac1 (voltage-dependent anion channel 1)
- Vip (vasoactive intestinal polypeptide)
- Wdr45 (WD repeat domain 45)
- Zfp532 (zinc finger protein 532)
